# rassf1

Organism: Homo sapiens
Source: Harmonizome dataset GeneRIF Biological Term Annotations
Set type: biological term
Association: gene-biological term associations from literature-supported statements describing functions of genes
Measurement: association by literature curation

Ras association (RalGDS/AF-6) domain family member 1. This gene encodes a protein similar to the RAS effector proteins. Loss or altered expression of this gene has been associated with the pathogenesis of a variety of cancers, which suggests the tumor suppressor function of this gene. The inactivation of this gene was found to be correlated with the hypermethylation of its CpG-island promoter region. The encoded protein was found to interact with DNA repair protein XPA. The protein was also shown to inhibit the accumulation of cyclin D1, and thus induce cell cycle arrest. Several alternatively spliced transcript variants of this gene encoding distinct isoforms have been reported. [provided by RefSeq, May 2011] (NCBI Entrez Gene Database, 11186)

Genes (20):
- SOD3 (superoxide dismutase 3)
- FHIT (fragile histidine triad diadenosine triphosphatase)
- RASSF2 (Ras association domain family member 2)
- BNIP3 (BCL2 interacting protein 3)
- MT1G (metallothionein 1G)
- CDKN2A (cyclin dependent kinase inhibitor 2A)
- FOLH1 (folate hydrolase 1)
- ADGRG1 (adhesion G protein-coupled receptor G1)
- CTDSPL (CTD small phosphatase like)
- APC (APC regulator of Wnt signaling pathway)
- RARB (retinoic acid receptor beta)
- RASSF5 (Ras association domain family member 5)
- MLH1 (mutL homolog 1)
- ATP2B4 (ATPase plasma membrane Ca2+ transporting 4)
- GSTP1 (glutathione S-transferase pi 1)
- BRCA1 (BRCA1 DNA repair associated)
- CDKN2B (cyclin dependent kinase inhibitor 2B)
- RASSF1 (Ras association domain family member 1)
- EPHB2 (EPH receptor B2)
- ATM (ATM serine/threonine kinase)
